Gene set: sensory organ development
Species: Homo sapiens
Database: Harmonizome dataset GO Biological Process Annotations 2015
Description: The process whose specific outcome is the progression of sensory organs over time, from its formation to the mature structure. (Gene Ontology, GO_0007423)
Link: http://amigo.geneontology.org/amigo/term/GO:0007423
Set type: biological process

Genes (103):
GPD2, TCF15, GATA3, VEGFA, RBP4, CHRDL1, MAFB, HSF4, BNC2, DDR1, RAB3GAP1, CRYBA4, RAX, WT1, MITF, SIX4, IFT88, WDR19, SIX3, FOXE3, CYP1A1, GLI3, SLC25A25, PPP1R13L, LEF1,
PAX2, FKBP8, BCL11B, ALDH1A2, SHH, MTERF4, GAS1, BLOC1S3, CRYBB2, CRYGC, AHI1, RCN1, BDNF, EGFR, NKX2-6, BMP6, CDKN1C, MAB21L1, PKNOX1, HAND2, SALL2, RXRA, PRSS56, ARHGAP35, PAX6,
SOX2, PRDM16, SLC39A5, BBS7, MEIS2, FZD5, ECE1, TGFB2, FOXC2, RPGRIP1L, SKI, SHROOM2, RARG, GDF3, COL2A1, HES5, CHD7, SMOC1, ADAMTS18, SOX3, STRA6, KLF4, SH3PXD2B, GRHL2, VAX1,
PITX2, RDH10, KCNE2, WNT10A, NES, MYF5, BCL2L11, FOXC1, PAX8, HIPK1, HESX1, SCO2, BCL2, B9D1, TWSG1, FOXP2, NTF4, MAB21L2, TULP3, WDPCP, BMPR1B, FGF10, HIPK2, RAB18, RARA,
IFT54, GRIN2B, SIX1
